Gene list: 14676830-Table4
Species: Homo sapiens
Database: Harmonizome dataset GeneSigDB Published Gene Signatures
Study: PMID:14676830
Link: http://genesigdb.org/genesigdb/signaturedetail.jsp?signatureId=14676830-Table4
Set type: PubMedID
Association: gene-PubMedID associations by PubMedID of publication reporting gene signature
Measurement: association by data aggregation

Genes (61):
COL3A1, CCL3, COL1A2, SLC2A3, COL1A1, IL6, COL4A1, LAMC2, LUM, MMP10, ACTN1, NTS, LAMA3, PLOD3, LRRC15, TNC, MMP12, THY1, IFI6, DEFB4B, COL5A2, IL1B, SPARC, CXCL8, CHST2,
TNFAIP3, UCHL1, PTK7, KRT17, KRT16, RBP1, SMOX, PLAU, MMP1, MMP11, COL11A1, POSTN, CXCL1, G0S2, MYO1B, MMP3, MFAP2, PXDN, OASL, BMP1, APOBEC3G, ODC1, SPP1, PDPN, MAGEA3,
FN1, PFN2, COL4A2, SERPINE1, MMP9, MAGEA1, NELL2, PLAUR, FAP, PPFIA1, LAMB3
